Gazella saudiya: curated Gene Ontology annotations
Source: UniProt-GOA
Evidence codes: ISS sequence or structural similarity

respiratory chain complex IV assembly (biological process, GO:0008535)
- MT-CO3 (Cytochrome c oxidase subunit 3): involved in, ISS

mitochondrial inner membrane (cellular component, GO:0005743)
- MT-CO3: located in, ISS

respiratory chain complex IV (cellular component, GO:0045277)
- MT-CO3: part of, ISS

cytochrome-c oxidase activity (molecular function, GO:0004129)
- MT-CO3: enables, ISS
